microRNA set: MED25
Species: Homo sapiens
Database: miEAA, miRTarBase mature

microRNAs (3):
- hsa-let-7b-5p
- hsa-miR-324-3p
- hsa-miR-21-3p
